# WIZ (WIZ zinc finger)

Organism: Homo sapiens
Source: ChEA3, ARCHS4 co-expression library
Content: the 300 genes whose expression follows the factor's most closely across public RNA-seq samples

Co-expressed genes (300):
PRRC2A, ATN1, NACC1, SCAF1, CIC, U2AF2, SCRIB, PRR12, ZC3H7B, MLLT1, FBXL19, INTS1, ERF, BAG6, PRKCSH, HNRNPUL1, BTBD2, ZNF598, ZDHHC8, MAZ, TAOK2, HCFC1, ZNF512B, MTA1, PCNX3,
PRRC2B, PIK3R2, CHERP, NCOR2, ANKRD52, FBRSL1, CARM1, CEP170B, TRIM28, PTPN23, SBF1, SKI, AKT1, CENPB, TRAF7, INPPL1, UPF1, ZNF865, RAI1, TNPO2, SREBF2, SELENON, STRN4, ABL1, CDC42BPB,
SH3GL1, REXO1, DVL1, ARHGDIA, GANAB, GNB1, AKT1S1, TMEM259, SF3A2, ZMIZ2, EEF2, BCL9L, ATXN2L, TNRC18, RAVER1, NELFB, EIF4G1, CLUH, CPSF1, GNB2, LMNB2, CIZ1, FSCN1, UBA1, SLC4A2,
PTMS, DVL3, GSK3A, HNRNPL, NFE2L1, LLGL1, VARS1, PRPF19, ATXN7L3, KDM5C, PIP5K1C, AP3D1, INF2, MEGF8, LRP3, SLC2A4RG, LZTS2, PRKACA, ILF3, PLXNB2, B4GALT2, NEURL4, SYMPK, HDGF, SEC16A,
NLGN2, CAPN15, REPIN1, GIT1, POM121, EPN1, FBRS, ZNF358, KMT2B, GATAD2A, SF1, SMG5, SNRNP70, TBC1D9B, IRAK1, ACTN4, CNOT12, BCAR1, PKN1, NDST1, FKBP10, PIEZO1, ARFGAP1, MGAT4B, MAP7D1,
PLXNA1, KLF16, TCF3, SYDE1, SRRM2, LARP1, IRF2BP1, PLCG1, SETD1A, GRINA, SZRD1, HNRNPUL2-BSCL2, GIPC1, UBQLN4, DAZAP1, PPP6R1, PTPA, PPP1R12C, LSM14B, MINK1, SUPT6H, ZNF768, PKD1P1, TTYH3, MAP2K2,
ANAPC2, RNF187, NOTCH3, UBTF, CSNK1G2, KLC2, CTDNEP1, CDK16, GPC1, SDF4, GTF3C1, PPP1R9B, FUS, ATAD3A, TMEM184B, FAM168B, RANGAP1, SART1, INCENP, CAPNS1, SRCAP, MOGS, SMARCA4, USP5, ULK1,
RNF40, DCAF15, YKT6, ZNF777, ADGRL1, TMEM132A, MPRIP, ACIN1, B4GALNT4, GCN1, DAB2IP, CLPTM1, NT5DC2, SF3A1, RAB35, MYBBP1A, MYO1C, MTSS2, CPSF7, LRFN4, CNOT3, SEPTIN9, HIRA, PRPF8, ZNF787,
LRRC59, FLNA, CSNK1E, ACAP3, SYNGAP1, AP2A1, PSMD3, UBE2M, MYH9, KHSRP, PHRF1, ZFAND3, DAG1, CHPF, MAST2, MBD3, SAMD1, RAD23B, CHD3, YBX1, SH3BP5L, HDLBP, SENP3, PBX2, TMEM63B,
ARF3, CDC42EP1, LENG8, FGFRL1, NIBAN2, HNRNPAB, AGRN, SEC61A1, CASKIN2, MTCL2, PLEKHM2, NOP9, DAPK3, TFE3, KMT2D, APH1A, TAF15, SCARF2, DUS1L, RPS6KA4, ARHGAP35, PTOV1, CLSTN1, PPP1R14B, NCLN,
HNRNPUL2, MTA2, KIF1C, DNAJC5, MEN1, NFIX, SSRP1, PLEC, RAB1B, DOT1L, TIMP2, CDH24, FOXM1, SAMD4B, CHPF2, CUEDC1, SRRT, NFIC, TTLL12, PNPLA6, CBARP, GPSM1, SORBS3, PTPRS, LTBP3,
UBALD1, NDOR1, CCAR2, FASN, MAPK8IP3, PGAP6, ZNF664, TSSK5P, SLC39A7, HS6ST1, TBC1D10B, LMF2, SACK1H, SERPINH1, GPR107, JAG2, DNM2, BLTP2, LONP1, CSNK1D, MARK2, LASP1, CAD, BOP1, SH3GLB2
